GO term: negative regulation of triglyceride catabolic process
Species: Homo sapiens
Database: Gene Ontology annotations
Description: Any process that decreases the frequency, rate, or extent of the chemical reactions and pathways resulting in the breakdown of triglyceride.
Identifier: GO:0010897
Synonyms: negative regulation of triacylglycerol catabolic process
Parent terms: is a regulation of triglyceride catabolic process; is a negative regulation of lipid catabolic process; is a negative regulation of triglyceride metabolic process
Regulates: negatively regulates triglyceride catabolic process
Aspect: biological process
Evidence codes: IBA biological aspect of ancestor; IDA direct assay; IEA electronic annotation; ISS sequence or structural similarity

Genes annotated directly (7):
- SORL1 (sortilin related receptor 1): involved in, ISS; IEA
- PLIN5 (perilipin 5): involved in, ISS; IEA
- PLIN1 (perilipin 1): involved in, IEA
- GPLD1 (glycosylphosphatidylinositol specific phospholipase D1): involved in, ISS
- PAK4 (p21 (RAC1) activated kinase 4): involved in, IEA
- APOC1 (apolipoprotein C1): involved in, IDA PMID:15576844
- APOC3 (apolipoprotein C3): involved in, IDA PMID:18635818; IDA PMID:3973011; IBA
